microRNA set: protein localization to lysosome
Species: Mus musculus
Database: miEAA, miRPathDB GO Biological process mature

microRNAs (6):
mmu-miR-141-3p, mmu-miR-200a-3p, mmu-miR-448-3p, mmu-miR-615-5p, mmu-miR-669i, mmu-miR-669j
